Organism: Homo sapiens
Source: Harmonizome dataset Pathway Commons Protein-Protein Interactions
Set type: interacting protein
Association: protein-protein associations from low-throughput or high-throughput protein-protein interaction data
Measurement: association by data aggregation

Genes (98):
AMMECR1L, ANAPC15, AR, ASXL1, AURKA, C1orf35, C8orf33, CALU, CCDC28A, CCNB3, CCNG1, CLIP4, CNOT8, CSNK2A2, CTTN, CUL4B, CYREN, DDX55, DENND6B, DEXI, DNAJC8, DRAP1, DUX3, DYNC1I1, EBAG9,
EHHADH, EIF1AY, ELOF1, EPB41L4A, FGF12, FOS, GARIN6, GCC1, GLIPR2, H3C15, H3C2, HECW2, HMGB2, HMGN3, HRAS, HYCC2, IFRD2, INTS3, IPPK, KANSL2, KLF3, MAP2, MAPKAPK3, MAPKAPK5, MSL3,
NCBP3, NOC2L, NOL7, NOP16, NOPCHAP1, NR4A1, OTUD6B, PCLO, PDAP1, PIN4, POLB, PPARG, PPP1CC, PPP2R3B, PRR15, PSMD4, RABEPK, RAD51AP1, RPL22, RPL23A, RPL29, RPL30, RPL39L, RPS28, SART3,
SERTAD1, SLAIN2, SPACA9, SPANXN4, SPC24, SPRR4, SRP19, SRSF5, SRSF9, SUPT16H, TBC1D22B, TERF1, TMA7, TMEM252, TP53, TRIM44, TTLL7, UBD, UBE2S, VCY, VRK1, WDR5, ZNF239

Gene list: KDM4D
lysine (K)-specific demethylase 4D.  (NCBI Entrez Gene Database, 55693)
Link: http://www.ncbi.nlm.nih.gov/gene/55693
